# PAR polarity complex

Organism: Bos taurus
Source: Gene Ontology annotations
Aspect: cellular component
Evidence codes: IEA electronic annotation

A protein kinase complex that is required for the establishment of a cell polarity axis during the cell division cycle. Binds directly to activated CDC42 GTPase and is required for orchestrating a cellular gradient of CDC42. In S. cerevisiae components are: BEM1, CDC24 and CLA4; from worms to vertebrates it contains a PAR6 protein, PAR3 protein and an atypical PKC.

Genes annotated directly (2):
- PARD3 (par-3 family cell polarity regulator): part of, IEA
- PRKCI (protein kinase C iota): part of, IEA

Identifier: GO:0120157
Synonyms: apical polarity complex
Parent terms: is a serine/threonine protein kinase complex
